Organism: Arabidopsis thaliana
Source: Gene Ontology annotations
Aspect: molecular function
Evidence codes: IBA biological aspect of ancestor; IDA direct assay; NAS non-traceable author statement

Genes annotated directly (3):
- BRM (transcription regulatory protein SNF2): enables, IDA PMID:35026437
- CHR24 (chromatin remodeling 24): enables, IDA PMID:38367203
- CHR1 (chromatin remodeling 1): enables, IDA PMID:12403775

Genes annotated directly: enables, IBA (7):
- ASG3 (SNF2 domain-containing protein / helicase domain-containing protein)
- ATRX (P-loop containing nucleoside triphosphate hydrolases superfamily protein)
- CHR4 (chromatin remodeling 4)
- CHR5 (chromatin remodeling 5)
- CHR8 (chromatin remodeling 8)
- PKL (chromatin remodeling factor CHD3 (PICKLE))
- PKR2 (chromatin remodeling factor)

Complexes and other annotated entities (3):
- BRAHMA SWI/SNF ATP-dependent chromatin remodeling complex: enables, NAS PMID:36471048
- MINU1/2-associated SWI/SNF ATP-dependent chromatin remodeling complex: enables, NAS PMID:36471048
- SYD-associated SWI/SNF ATP-dependent chromatin remodeling complex: enables, NAS PMID:36471048

Further genes annotated to more specific terms (6):
ATCHR12, CHR11, CHR17, CHR23, ETL1, SYD

GO term: ATP-dependent chromatin remodeler activity
An activity, driven by ATP hydrolysis, that modulates the contacts between histones and DNA, resulting in a change in chromosome architecture within the nucleosomal array, leading to chromatin remodeling.
Identifier: GO:0140658
Synonyms: ATP hydrolysis-dependent chromatin remodeler activity; ATP-dependent chromatin remodeller activity; ATPase-dependent chromatin remodeler activity
Parent terms: is a ATP-dependent activity, acting on DNA
Child terms with annotated genes: histone octamer slider activity (8)
